Organism: Schizosaccharomyces pombe
Source: PomBase single-locus phenotype annotations

Genes whose perturbation gives this phenotype (1):
- sxa2 (serine carboxypeptidase Sxa2): sxa2delta (deletion, Other) PMID:1549128

Phenotype: decreased frequency of conjugation with h+ cells
A cell population phenotype in which a smaller than normal proportion of cells in the population undergoes conjugation with wild type h+ cells.
Identifier: FYPO:0002520
Synonyms: decreased conjugation with WT h+ cells; decreased frequency of conjugation with h plus cells; decreased frequency of mating with h+ cells; reduced frequency of conjugation with h+ cells
Parent terms: is a decreased conjugation frequency
